Disease: mucopolysaccharidosis IX
Species: Mus musculus
Database: Alliance of Genome Resources disease annotations
Description: A mucopolysaccharidosis characterized by a deficiency in hyaluronidase.
Identifier: DOID:0050809
Synonyms: DEFICIENCY OF HYALURONOGLUCOSAMINIDASE; hyaluronidase deficiency; MPS9; MPS IX; mucopolysaccharidosis type IX
Parent terms: is a mucopolysaccharidosis
Evidence codes: IEA electronic annotation; TAS traceable author statement

Associated genes (1):
- Hyal1 (hyaluronoglucosaminidase 1): implicated via orthology, IEA based on HYAL1 (Hsa) | implicated, TAS (Hyal1<tm1Stn>) PMID:18344557
